GO term: non-sensory hair organization
Species: Drosophila melanogaster
Database: Gene Ontology annotations
Description: A process that is carried out at the cellular level which results in the assembly, arrangement of constituent parts, or disassembly of non-sensory hairs. These hairs are polarized cellular extensions that cover much of the insect epidermis.
Identifier: GO:0035316
Parent terms: is a plasma membrane bounded cell projection organization; part of hair cell differentiation
Child terms with annotated genes: imaginal disc-derived wing hair organization (48)
Aspect: biological process
Evidence codes: IMP mutant phenotype

Genes annotated directly (3):
- fry (furry): involved in, IMP PMID:11526084
- ovo (ovo): involved in, IMP PMID:12915226
- in (inturned): involved in, IMP PMID:8088527

Further genes annotated to more specific terms (46):
app, ATP6AP2, Cdc42, Cip4, ck, cmb, cora, dgo, ds, dsh, f, fj, flr, frtz, ft, fw, fz, Galphao, Gli, LIMK1, Mbs, Mtl, mwh, Nost, par-1,
Pgcl, pk, qua, Rac1, Rap1, Rbsn-5, Rho1, Rok, scrib, sha, SMC3, sn, spen, sqh, stan, tow, trc, tsr, Vang, vri, zip
